Organism: Rattus norvegicus
Source: Rat Genome Database, Mammalian Phenotype annotations

Genes whose perturbation gives this phenotype (1):
- Myo7a (myosin VIIA): PMID:15965244

Phenotype: circling
repeated movement in a circle; often associated with inner ear defects
Identifier: MP:0001394
Parent terms: is a stereotypic behavior
